Organism: Homo sapiens
Source: Harmonizome dataset DISEASES Text-mining Gene-Disease Association Evidence Scores
Set type: disease
Association: gene-disease associations from automated text-mining of biomedical literature
Measurement: association by text-mining

Genes (79):
- PLEKHA7 (pleckstrin homology domain containing A7)
- PCMTD1 (protein-L-isoaspartate (D-aspartate) O-methyltransferase domain containing 1)
- ST18 (ST18 C2H2C-type zinc finger transcription factor)
- COL11A1 (collagen type XI alpha 1 chain)
- CTSA (cathepsin A)
- MFRP (membrane frizzled-related protein)
- MYOC (myocilin)
- CALCRL (calcitonin receptor like receptor)
- PDIA5 (protein disulfide isomerase family A member 5)
- CYP1B1 (cytochrome P450 family 1 subfamily B member 1)
- RAB22A (RAB22A, member RAS oncogene family)
- OPTN (optineurin)
- WDR36 (WD repeat domain 36)
- NTF4 (neurotrophin 4)
- PYDC1 (pyrin domain containing 1)
- BIRC6 (baculoviral IAP repeat containing 6)
- MMP9 (matrix metallopeptidase 9)
- EYS (EGF-like photoreceptor maintenance factor)
- SLC6A1 (solute carrier family 6 member 1)
- ABCC5 (ATP binding cassette subfamily C member 5)
- VAV2 (vav guanine nucleotide exchange factor 2)
- LOXL1 (lysyl oxidase like 1)
- MT-ATP8 (mitochondrially encoded ATP synthase 8)
- VAV3 (vav guanine nucleotide exchange factor 3)
- AQP7 (aquaporin 7)
- TGFB2 (transforming growth factor beta 2)
- AXL (AXL receptor tyrosine kinase)
- OPA3 (outer mitochondrial membrane lipid metabolism regulator OPA3)
- LTBP3 (latent transforming growth factor beta binding protein 3)
- ID1 (inhibitor of DNA binding 1)
- RAMP2 (receptor activity modifying protein 2)
- HINT1 (histidine triad nucleotide binding protein 1)
- LTBP2 (latent transforming growth factor beta binding protein 2)
- VSX2 (visual system homeobox 2)
- MTHFR (methylenetetrahydrofolate reductase)
- PEX19 (peroxisomal biogenesis factor 19)
- RSPO1 (R-spondin 1)
- SZRD1 (SUZ RNA binding domain containing 1)
- HEY2 (hes related family bHLH transcription factor with YRPW motif 2)
- SLC67A1 (solute carrier family 67 member 1)
- NLRP1 (NLR family pyrin domain containing 1)
- ALPI (alkaline phosphatase, intestinal)
- TXNRD2 (thioredoxin reductase 2)
- ID3 (inhibitor of DNA binding 3)
- HSD17B1 (hydroxysteroid 17-beta dehydrogenase 1)
- MMP1 (matrix metallopeptidase 1)
- PDE5A (phosphodiesterase 5A)
- ACKR5 (atypical chemokine receptor 5)
- AQP5 (aquaporin 5)
- HSPA9 (heat shock protein family A (Hsp70) member 9)
- TIMP1 (TIMP metallopeptidase inhibitor 1)
- MMP2 (matrix metallopeptidase 2)
- FRZB (frizzled related protein)
- AQP3 (aquaporin 3 (Gill blood group))
- TIMP2 (TIMP metallopeptidase inhibitor 2)
- CSTB (cystatin B)
- RNASE2 (ribonuclease A family member 2)
- SFRP1 (secreted frizzled related protein 1)
- TGFB3 (transforming growth factor beta 3)
- APPL1 (adaptor protein, phosphotyrosine interacting with PH domain and leucine zipper 1)
- EDN1 (endothelin 1)
- NLRP3 (NLR family pyrin domain containing 3)
- CRYAB (crystallin alpha B)
- GJA1 (gap junction protein alpha 1)
- HPGDS (hematopoietic prostaglandin D synthase)
- DNTT (DNA nucleotidylexotransferase)
- MNX1 (motor neuron and pancreas homeobox 1)
- TARDBP (TAR DNA binding protein)
- IDH2 (isocitrate dehydrogenase (NADP(+)) 2)
- IDH1 (isocitrate dehydrogenase (NADP(+)) 1)
- DNM2 (dynamin 2)
- ADM (adrenomedullin)
- AQP4 (aquaporin 4)
- TNFRSF1A (TNF receptor superfamily member 1A)
- CARD17P (caspase recruitment domain family member 17, pseudogene)
- PLAT (plasminogen activator, tissue type)
- CASP8 (caspase 8)
- F8 (coagulation factor VIII)
- TLR4 (toll like receptor 4)

Gene list: primary angle-closure glaucoma
